Organism: Homo sapiens
Source: Enrichr library Tabula Sapiens
Set type: marker genes of a cell type
Resource: https://tabula-sapiens-portal.ds.czbiohub.org/

Genes (100):
RPS4X, RPS3A, RPL28, RPS10, EIF1, TMSB4X, RPS2, MT-CYB, MT-CO3, MT-ATP6, HLA-A, RPL13A, RPL8, MT-CO1, EEF1B2, RPS20, RPL5, RPS8, RPS23, RPS24, EEF1A1, MT-ND1, RPS27A, RPL11, FTL,
SRGN, RPS15A, RPL38, RPL18, RPL14, HLA-B, RPS15, TMSB10, RPL35A, NACA, JUND, RPL41, RPS19, RPS3, RPL39, FAU, RPS28, RPL19, CXCR4, RPS21, RPL12, RPL32, FTH1, RPS29, RPL7A,
RPL18A, RACK1, RPL29, RPLP0, RPS25, CD69, PTMA, RPLP1, RPL30, RPL37, MT-ND3, RPLP2, RPS18, RPL35, RPS11, TXNIP, B2M, RPS27, IL7R, MT-CO2, UBA52, RPL23A, RPL26, RPS7, RPL6,
RPS9, RPS13, RPL27, RPL27A, RPL34, RPS14, RPSA, TPT1, RPL36, RPS5, RPS6, MT-ND2, RPL9, NFKBIA, BTG1, ZFP36L2, RPS16, RPL3, RPL37A, CCL4, TNFAIP3, MT-ND4, RPL10A, RPL21, RPL15

Gene set: Thymus-dn1 Thymic Pro-T Cell
